SEZ6L2 (Homo sapiens): relations recorded in MSigDB transcription factor motif sets

SEZ6L2 has its expression controlled by ATF1; ATF2; ATF3; ATF6; CREB1; E4F1; EGR1; ELF1; GABPA; GABPB2; GATA6; HIF1A; JUN; LEF1; MAX; MAZ; MYB; MYC; NF1; PAX4; SP1; SP3; SPI1; VSX1; ZBTB14.